erythrocyte enucleation
Sus scrofa, Gene Ontology annotations

The process in which nucleated precursor cells lose their nucleus during erythrocyte maturation.

Identifier: GO:0043131
Parent terms: is a enucleation; part of enucleate erythrocyte maturation
Aspect: biological process
Evidence codes: IEA electronic annotation

Genes annotated directly (2):
- PLEK2 (pleckstrin 2): involved in, IEA
- NEMP1 (nuclear envelope integral membrane protein 1): involved in, IEA
